mitochondrial transmembrane transport
Aspergillus nidulans FGSC A4, Gene Ontology annotations

The process in which a solute is transported from one side of a membrane to the other into, out of or within a mitochondrion.

Identifier: GO:1990542
Parent terms: is a mitochondrial transport; is a transmembrane transport
Child terms with annotated genes: import into the mitochondrion (22); mitochondrial L-ornithine transmembrane transport (3)
Aspect: biological process
Evidence codes: IBA biological aspect of ancestor; IEA electronic annotation

Genes annotated directly (3):
- ANIA_04402 (porin): involved in, IBA
- ANIA_10445 (sideroflexin family transporter): involved in, IBA; IEA
- ANIA_06087 (putative mitochondrial carrier protein): involved in, IEA

Further genes annotated to more specific terms (24):
- pam18 (protein pam18)
- tim44 (protein translocase subunit TIM44)
- ANIA_05588 (i-AAA protease YME1)
- ANIA_08762 (mitochondrial pyruvate carrier family protein)
- ANIA_07671 (putative mitochondrial carrier protein)
- tom70 (putative mitochondrial outer membrane translocase receptor (TOM70))
- ANIA_04633 (MGR2/ROMO1 family protein)
- ANIA_04250 (putative mitochondrial carrier protein (Ymc1))
- pam17
- ANIA_10828 (mitochondrial import receptor subunit TOM7)
- ANIA_09118 (putative TOM core complex subunit Tom6)
- tim21 (protein tim21)
- ANIA_07360 (putative DnaJ domain protein (Mas5))
- ANIA_10568 (pyruvate transporter MPC1)
- pam16
- ANIA_01892 (protein transporter TIM17)
- ANIA_06348 (protein transporter TIM23)
- ANIA_01105 (mitochondrial import receptor subunit TOM22)
- grpE (mitochondrial nucleotide exchange factor MGE1)
- amcA (protein amc-1)
- tim50
- ANIA_00559 (TOM complex receptor protein TOM20)
- AN3663
- tom40 (TOM complex pore protein TOM40)
